Transcription factor: NFKB1 (nuclear factor kappa B subunit 1) (part 4 of 4)
Species: Homo sapiens
Database: TFLink, small- and large-scale evidence

Targets, continued:
RPS21, MTIF2, ZMPSTE24, SBNO1, PPP1R9B, KCNQ5, NAB2, CHAF1A, TESK2, SELENOO, TADA2B, ENOSF1, THUMPD2, BEND6, PIK3C3, NMT2, PAQR8, ACIN1, PGGHG, WNK1, GNE, TRIM3, ANKZF1, INAVA, RAB31,
MSH6, TP53, HOMEZ, RBM7, CCDC148, LCN15, EXOSC8, IFITM1, SIN3B, BATF, EIF3J, ADGRV1, DTHD1, GPRC5B, POLD4, TLR5, HM13, GNL3L, SNRPD1, MT-CO1, FIZ1, ADCY7, CIPC, ANKS3, ASB5,
ZNF593, SEPTIN7, NUDT7, MDFI, ZEB2, KRT6A, ZNF638, RBPMS, TMEM221, TUBA1B, MRPS31, CAMKMT, BRD2, PLAC8, BCLAF1, SYCN, CRIP1, EHF, WIZ, NDUFB9, GJC1, NEK5, MKI67, CASP4, MAVS,
ABCB6, P2RX5, MEFV, BHLHE40, USH1G, DNAJC9, MICAL3, WASHC2A, F11R, UBE2G2, HMGN1, TSPYL4, NPTX1, ARIH1, DNAJC16, RNPEPL1, KNSTRN, ING2, AIDA, CCDC117, ITGA1, CYTH3, MUC4, HDAC11, BEND3,
FABP7, SIX1, GRM3, PRPF38B, GGA1, FSCN1, PHF8, TIMP1, RAPGEF1, PPT2, CD59, RBM20, WBP11, SLC25A14, CTCFL, DMTN, ZCCHC8, FOXO6, ARHGAP15, CMIP, SMCR8, CD44, XPR1, BLTP3B, WDR37,
SPRYD7, SPACA4, PPM1B, ULK3, CA1, ZNF852, CARD19, STAG1, ZBTB48, IRGQ, CORO2B, ENTREP1, NOL12, NRP1, UFL1, HLA-DRA, NDOR1, GPATCH8, IFI44L, CDKL5, SMC4, EPS8L1, EXO1, NIPA2, SUMF1,
PRIMA1, C3, SLC22A23, ZMYND10, NUP88, SMARCA2, ZSWIM2, ACSL6, OSGEP, ATG3, SLC25A18, OR5B3, AHCTF1, DDX55, CUBN, FAM53B, C15orf62, PIAS3, STAU1, PET100, MFSD8, MYH9, SPATA8, DNAAF19, C3orf52,
SLC71A3P, TAS2R8, ANKRD28, CPNE7, RAD54L2, RPA3, PMVK, OR10Z1, SPATA33, EMID1, SAR1A, ZNF540, LRRC19, F3, GTF2E1, ATG9A, NEK11, ZNF395, TGIF2, PMCH, NTM, PMPCA, ARHGAP23, KLHL41, FXR2,
HTR3C, CCAR2, MAST3, LENG8, SLC5A11, TMEM258, NDUFB1, LGALS9, TMTC2, ZNF331, RPS6KA4, GLG1, NFATC2IP, CDK18, NEURL1, M6PR, ECI2, PSMB5, PAX7, MB, C2orf80, PLRG1, NDUFS3, CEP68, SUN2,
EDEM2, RSKR, FANCD2OS, RGS7BP, C8G, ILF2, LACTB2, TRIQK, DEPTOR, USP13, PABIR1, NREP, GPR18, SPIN4, GLRA1, FAAP100, TRAJ3, CRAT, ALDH1B1, C5orf47, GPAA1, UBE2D4, DERL3, PTPRJ, SNW1,
DDHD2, ROGDI, AMIGO1, DEPP1, ETS1, RACGAP1, THBS3, BSDC1, ABCD1, TEK, KPNB1, RHOT1, ST3GAL5, VAC14, AP1G2, SMOC1, MYH7B, SERF2, FN1, HNRNPH3, PI16, THTPA, C4orf36, ABI3, GPR107,
SLAIN2, ATRIP, PPP2R3A, STXBP5, CIB1, SCD, PPP1CB, TMEM26, MEIOB, TRAF2, NDUFA6, NDRG4, SLC17A4, XRN2, NEK8, SCRN2, RCL1, L3MBTL4, LRMDA, CSF3, ANO8, TAPBPL, SEC31B, GPX7, APAF1,
ZNF254, GDNF, PGP, ZNF583, RRAGD, IFT57, FHL2, EIF3K, TRIM10, RAB34, PSG11, ATP6AP1, ANKRD36C, ERBIN, EIF3H, TM9SF2, FAM187A, TRUB1, CELF3, ECE1, GARIN2, CCN5, INTU, WWP1, RIPK2,
LAMC3, MARCHF1, MTARC1, TMEM184C, CTDSP1, TRBJ2-7, BDH2, MAP3K20, CCDC91, ADCY1, GNAI3, KRT26, STRN4, PTPRS, MRGPRX3, ZNF805, BNIP2, NDUFS2, YAF2, SLC38A2, GHRHR, POLR1G, ATP5PO, LMNTD2, PARVA,
ATG12, RPP40, GDI1, SMYD2, POT1, ZC3HAV1L, ANAPC10, FAM135B, KMT2A, MED25, RFX1, PGAP3, DNAJC2, SLC9A1, FAM219A, THRB, CYS1, ANKRD46, CARD16, ABCA12, ALKBH4, CDK13, TIE1, TAF7, GATD3B,
RAB32, USP48, OCEL1, HSD17B11, ALDH3A1, KRTAP9-6, RAB28, TAF5, RPL13A, ANKAR, CLIP4, CHML, ATG9B, EIF4G1, CCNG1, FIBCD1, UPF3A, GOLGA7B, AQP9, TMEM248, UTP11, RPS6KA6, PRSS45P, SPCS3, DERL1,
MARK1, THNSL2, ZDHHC17, NSRP1, ABHD16A, CEP78, RAD18, BRD3OS, NUDT16, CNEP1R1, RPL10A, MEIG1, PFKFB4, SUPT6H, CIC, GCN1, TASOR2, ARMC12, IRX4, ENTHD1, YIF1A, LCE3D, TREM1, DNAJA3, AGAP3,
KAT14, SNRPA1, HELZ, SEC22A, AAGAB, FOXJ3, TSACC, A4GALT, MRPL54, CCDC30, SCLT1, AGFG1, SUPT4H1, ZNF44, SLC25A22, PSMB9, APOA1, DGCR8, PCDHB9, ENPP2, MRPL11, MCTS1, NGDN, ELL, TMEM65,
YWHAB, CYLD, SH3BGRL3, MTSS2, POLB, NDUFS5, SGPL1, KIAA1614, TTC16, HDDC2, RGS12, GPR132, ATP12A, MAP3K5, POLR2M, ANKRD36B, L1CAM, MORN5, PPP6R2, BANP, SLC6A12, SLC35F6, FSD1, GLDN, SS18,
ZNF229, SLC17A7, CENPS-CORT, STMN3, CGAS, DEGS1, UPRT, CHST15, CRTAC1, PHAX, SRSF12, PIR, TUBB6, RNF19B, HNRNPD, TENT5A, RAP1GDS1, ZNF808, RRAD, SEMA4C, RBBP4, SUMO2, COX7C, ATP6V0C, FUS,
KRT2, CDADC1, EGLN1, ZNF143, TFG, GIN1, MICALL2, GPX6, SMIM22, NCSTN, ADH7, CHST8, NPPB, MICOS10-NBL1, ARFIP2, THBS4, AKAP5, SH3TC1, PPM1L, CFI, AVIL, SNX18, HPS3, TBKBP1, APLF,
MNS1, OBP2A, OGFOD1, MTHFR, CLCN5, ATXN7L3, SLC12A4, BBS2, NMI, TRIM66, ANKS1B, CTSE, SRSF5, ACP5, PIWIL3, UQCC3, ZNF462, SOX6, IBTK, FLACC1, IRAK4, SNTG2, FAP, IRX5, HNRNPK,
MTFR1, EXOC8, PRKD2, TBC1D17, MFGE8, UCK2, PALS2, KPNA7, VCX3A, VIT, PFKL, GLT8D1, CTNNAL1, GRIFIN, MAML3, AEN, ZNF688, SESN3, SOCS6, NRSN2, ESF1, MMP26, EXOC2, SLC29A1, H1-5,
IL27RA, CIMAP3, DPH6, ZNF561, DYNLT2, NFKBIE, CENPP, ENTREP2, TBC1D7, SAA1, TSNAXIP1, CRYBG2, LRRC47, S100A3, DNAL1, CPSF3, NDUFAF4, MAGED1, GNB1L, FIG4, SOCS5, LRRC40, STXBP3, RIPOR2, SLC51A,
COX15, SH3BGRL, TRAF1, TRMT10B, UBE2O, KLF5, TTC13, EPCAM, TMEM37, UNC80, TFRC, EFHB, RPS6KB1, TSR2, PCBP4, SEPTIN5, NPAS2, C1orf174, PDLIM2, NAA38, PPP6R1, CLN5, TMEM14A, BRF2, FASLG,
TEX2, MYL6, TMEM214, DUSP10, ACP6, ZSWIM5, SYNPO2, SH3BP4, TAL1, SIGLEC15, AP2M1, CRLF3, TEX15, PPP6R3, ARFRP1, TTC5, EXOC1L, ADHFE1, GJB5, POLE3, CHCHD1, MAPK6, CHFR, NEBL, ARHGEF16,
SLIT3, DCAF8, ALG8, PSMB7, RASA1, CSH2, DENND6B, SLC38A10, FGR, TOMM70, NOL4L, OAT, OPA3, FAT3, LNX2, NOL4, SYNE2, ABCG2, ATF5, ASCC1, LRRC14B, TNRC18, CYP4A22, PTBP3, NCALD,
ALLC, SSC4D, CHST3, GPSM2, HAUS2, SULT1B1, OR13C4, ZNF239, R3HDM4, UGT1A6, ITIH1, ZNF839, SPPL2B, ETV2, MAFK, TCN1, EYA4, KLHL35, HGF, RMC1, KDELR2, OGG1, ATP5F1D, DUSP16, OR4Q2,
ELMO1, CDC23, SENP1, SAC3D1, HACL1, ARL13B, CAMK1, RAB11FIP5, ADAMTS3, MTA2, CHIC1, FOXE1, ARCN1, CFAP410, SDR42E1, CDC37, TEDC1, LOC112694756, XPOT, ARVCF, HIPK1, CEP152, TEX264, G2E3, XPNPEP3,
CCDC184, DNAH6, TFDP3, NRXN2, SFN, GPC1, RPL26L1, PMAIP1, FGF9, SPTA1, ANGPTL4, MTERF4, ARRDC4, TSHZ3, RGL3, PANK3, CALU, GNAO1, HMGB1, SNRNP40, ZCCHC24, PLXNA2, ERO1A, BCAT2, GBP5,
ZFP36L1, ITPKA, UBFD1, SNX21, LRPPRC, IRF3, IFNL1, PCYOX1L, TSPOAP1, IKZF3, MTG2, BDNF, CHCHD5, ARAP3, TNKS2, LYZL6, CDC20B, CYP4V2, CEP85, FGFR1OP2, INO80B-WBP1, RGS6, ERH, GAA, IFT52,
IDNK, SDHAF1, ZNF788P, SCGB2A1, NOS1AP, PHC2, PRKCB, PTAFR, PPT1, P2RX6, IRAK2, IGHV7-81, CRYBB2, PHLPP1, CCDC69, U2AF2, PARD6G, PACC1, TRPC4AP, PTPN23, ARFGEF2, HS3ST4, TMED1, EFCAB12, CXXC5,
NUP35, CAPG, MAGEC3, CBX1, GNLY, PCDHB8, TTN, NSG2, KCTD9, SLA, DOLPP1, TRPM7, COPA, TRIM5, PIGL, NRG4, SLC35G1, ANGPTL2, ADAMTS17, ZNF718, AP5Z1, IRS2, TCIRG1, SUMO4, TRIM6,
EVI5, ISL2, SAR1B, BMP2, SUCNR1, BLM, CDAN1, LRP8, ZNF668, EDC4, FLII, GSDMA, ZNF821, NUBPL, PCSK7, STK17A, CYP27B1, CEBPA, RGS10, OAS1, SUCLA2, EPS15, TRMT44, TRAPPC1, RAG1,
CTDP1, TMEM263, CANT1, TK2, FRMD3, ANKH, ARSJ, RP2, KCNH6, HNRNPR, HMGCR, THOC1, CRMP1, FAABTP, SZT2, FZD7, HIGD2A, LTAP1, RANBP3, VAV1, TATDN3, ELF1, SUCLG1, SCAF1, OSBPL8,
WDR97, IRF5, HMOX2, CREB1, RNF113A, EPHA8, RPS27AP5, MAP1A, GTF2H4, APC2, URM1, CD22, ZNF567, IER5L, ZXDA, MTMR3, HMBOX1, ZNF446, GMIP, RYR2, PCBD1, CALCOCO1, BPIFB4, PLXDC1, IL2RB,
SPAG6, COPZ1, PTDSS2, IRS1, MIER3, GLCE, DDI2, THG1L, SEPTIN10, CARS2, METTL25, SLC1A2, MYCL, SIRPB2, BMP5, C8A, ATRAID, AP1S2, FYRD1, LRATD2, PCDHGC5, RAB3A, XAB2, DPAGT1, MTOR,
DLEU7, ACOX2, AHSA1, ZNF12, ALPK2, TNFRSF11B, GINS4, GALNT2, ZNF511, TFIP11, CPA6, SPTLC1, TAX1BP3, MARS1, COMMD6, ST14, GPR39, EYS, MT-CO3, CALHM5, ST7L, MTF1, ARHGAP19, ENO1, CCDC43,
RIPPLY2, SAP18, PPP1R26, PLCXD2, TARS2, GPBP1, ITGB8, RFX3, ZNHIT2, ORC3, GJA8, KIF23, ZNF319, NFAT5, RPS20, RPS6KC1, MTERF3, CAPZA2, DRAXIN, SLC39A7, ALG6, WRN, MST1R, MED12L, PDPR,
HMGB4, INTS14, OTOP2, GCAT, TCHP, TSNAX-DISC1, N4BP1, SLC2A4RG, RNASEH1, NACC1, FCHO2, TMEM150A, ELMOD3, WSB2, RHOH, ANKRD17, TRDN, SKP1, HSPB1, VPS45, FCSK, PHKB, REM1, TRAV3, DPYSL5,
RPS2, DDX49, MOGAT3, FKBP9, METTL18, WDR90, EIF2D, CPSF7, SERPIND1, CFD, ACOX3, SMAP2, ZNF234, TUBG1, VCX3B, ARMH4, ADAM12, KRT7, SLCO3A1, PEBP1, FDXACB1, TUBB3, IQCK, ST6GALNAC2, LARP4,
SERINC4, AP4B1, SLC35F1, CHCHD2, LYN, POLR2H, RANGAP1, RARS1, DENND10, XPNPEP2, TSHZ1, ADI1, ADGRB1, PARP11, FXN, NUCKS1, UBOX5, TRPM3, E2F5, MRPL9, FOXR1, ALMS1, RC3H1, PTK7, UPK3A,
RMI1, C3AR1, SAP30L, MT-ATP6, LDHA, BUD31, STARD4, DLGAP5, CCDC71L, P2RY6, GPR156, YBEY, SLC17A3, DGUOK, UGT2B4, UBE2E3, ATP6V1F, C1QBP, IL18R1, DHX36, DYNC1LI1, APOC1, KDSR, ARL5C, TFDP2,
NXN, HMGN2, RNFT2, NUDT4, ABCA5, ZNF468, CHRNA6, EPDR1, GMPPA, FDX2, NUCLEOLIN, TSG101, MEF2A, MAMLD1, PRPF6, CFLAR, SENP6, MCCC2, PITPNM2, CYP24A1, KAT6A, SPOUT1, CXXC4, YIPF4, SKA3,
WDR25, SDSL, SDAD1, BDP1, ZNF611, CILP2, CD160, SRXN1, RASSF5, DTX2, EN1, SNX19, CCNDBP1, INTS7, ADSL, ADPRS, DCAF7, TBPL2, ACTN3, TTC23L, RANGRF, ATP8B2, CLSTN3, RPAIN, CYFIP2,
ABHD1, MKLN1, CPSF2, SEPTIN12, ZNF473, IER3IP1, TIRAP, FAHD2B, CREB5, FAXC, FANK1, DRD2, SCARF2, DNAAF8, ZNF354A, NDUFAB1, BBIP1, CASP7, MSTN, DNAAF9, EEF1AKMT4, GMFG, JPT1, GATA3, RANBP6,
SORD, NCAPD3, CHRNE, C14orf119, MRPS9, TMEM234, CD1C, MRPS12, CENPF, ATG4D, ZNF554, SENP2, TTF2, DPF2, RALGAPA1, PHF24, FAM181B, KRR1, ENO3, USP10, SMIM30, RSU1, ATL1, LAGE3, MYBL1,
BCL2L2, ATF7IP, LCK, CDC40, SLC29A3, HS6ST3, C5orf34, BAP18, IL36G, CEP15, CABYR, MPDZ, BLCAP, POU4F3, AVPI1, EPHB3, BLK, PROKR2, SPACA9, PNPLA8, KLHDC3, HSPA12A, HAPLN2, CHEK2, S1PR2,
NHERF1, RWDD2A, CADM1, MRPS30, CFAP99, JSRP1, FAM24B, ZNF454, ZNF789, RHCG, MARCHF2, ABCC4, TMEM177, PRELID2, POLR3G, HCN3, CSPG5, TXLNA, SRP68, CD300LG, TRUB2, ATP10D, PAX5, MZT2A, SPATA31G1,
TNFRSF12A, NR2F1, BAIAP3, COPS8, ABHD5, CEACAM5, ZNF600, SHANK1, NIT1, SPMAP2L, STAMBP, SLFN12, TOLLIP, RNF183, AURKAIP1, VSNL1, SKA1, MEGF10, MBOAT1, C1QTNF6, ZNF529, SNX16, CBLN1, SLCO1A2, TSC22D3,
POLDIP3, ZNF791, KHDRBS1, GAN, BBOX1, RASSF1, CCDC83, ACTR1A, LIFR, ARPC1B, FBXW2, XRN1, CMC4, CEP112, SUSD4, CIRSR, DOCK2, RERE, ANLN, ARL15, DEAF1, LTBP2, SHC3, PPIL4, TBC1D1,
TC2N, MGRN1, TCAF2C, ALG12, CLIP2, RMND5B, ATXN2, PSMG2, MSANTD4, RCC1L, TMEM107, IL33R, FGL1, PYGM, AARSD1, RTBDN, RYBP, KCNN1, SLAMF6, IGHV3-38, SUB1, HSBP1, COCH, STAMBPL1, EPAS1,
MYF6, CHRNB2, BLOC1S3, NTNG2, DIS3L2, KHK, PRUNE1, SMG5, MAN2A2, C11orf24, STK25, DYNLL1, ZNF778, BAALC, KNOP1, SOCS1, FAM53C, PTPRQ, POLE, TOR1AIP2, BRCC3, PTDSS1, INSC, RLF, TRIM64,
HAGHL, LPCAT1, RAB8A, PAPLN, NOM1, DPY19L1, PRPF19, UTP23, EPS8, FGF14, P3H4, RCE1, TMPRSS3, COL16A1, FTH1, BLOC1S6, GALC, SENP3, NDUFA2, MAPKAPK5, ALKBH1, PHF23, GSK3B, CKAP2L, PPP1R13B,
ZNF660, MOB1A, HAGH, UBR4, GP2, MS4A7, MMP8, DMXL1, CERS2, SETD2, CHAMP1, PFN1, PCDHA10, CAMK2G, MAK16, COL14A1, RAD52, SLC25A15, AK7, KATNBL1, RNF34, CCDC51, SLC25A51, SOX12, RNF32,
SAE1, MIPOL1, KLRK1, CORO6, CFAP276, MAPK1, AFF1, KHDC4, H3-3A, PTGFR, KLHL2, SNAP91, VPS37D, COPS9, MATN1, SYBU, ADGRB3, MCM4, PRDX4, MBNL3, MRPS5, USP7, RAB7A, CZIB, POMZP3,
TPGS1, FMN1, NIBAN2, DHX32, RPL37, CHIC2, ALOX12, LRFN4, FSTL3, STMN1, UBN2, CCDC90B, CHMP3, MLIP, TPD52L2, ANKRD1, RNF185, OCRL, CRCP, HEXIM2, TECPR1, APOLD1, WSB1, MRPL28, RWDD1,
GOLGA5, POLM, GABRA2, CSF2, AKR1E2, FANCI, ACOD1, KHDC1, TNFRSF9, CA5B, OSBPL1A, ARHGAP42, DCAF10, AKT2, EMD, LYSMD4, MASTL, CDHR2, SNX15, TTLL11, CDH1, HYAL2, NLRP8, CASP3, TNPO1,
ATP2A3, DTD1, WWOX, MTLN, PTPMT1, UBXN1, TCP1, RFC3, MARVELD2, TAFA1, TXNDC9, ZNF581, OXTR, PAX2, ANKRD34B, ACKR2, CALR3, TBC1D8, GRAMD2B, TOP6BL, SDHAF2, SLC2A4, TSLIG3A, PLPP5, CTRB2,
TEX261, PTK2, PDPK1, MACROD2, RAB3IL1, UFSP2, ZNF391, SSBP4, FAT4, C1QL3, OSCAR, MGAT4C, NDUFB11, HTR1D, HMGN5, CABP4, ZNF37A, SUZ12, KIAA0753, DCP1A, MOV10L1, SCRN3, SIRAL1, MOB3A, TMEM165,
PEX5, PPAT, CTBS, AUNIP, ANKRD61, NFKBIL1, PGGT1B, POMT1, TRAV6, ZNF17, PIF1, ATXN7, LRRC2, SCAMP3, ZNF700, SLAIN1, PCNP, ARF3, NEDD8, ZNFX1, EIF4EBP2, UBE2E1, MLPH, ZHX3, YIPF7,
LRTOMT, RPL21, OR4C6, PPA1, IPCEF1, HDAC7, FABP12, RTL9, P2RX3, PCDHGA12, SLC22A11, KDM3A, FST, CLCN3, PCBD2, RBM4, STK32A, OR1A1, MEIS1, EPRS1, SEPTIN4, BLOC1S1, ZCCHC9, ZMAT2, PRSS51,
DRG2, MTX2, BET1L, KBTBD8, ANKMY1, CDK11A, SERPINB3, PRPF8, CRBN, NRAS, CPPED1, ZNF366, CDH16, RPL18, SLC44A2, TMSB4X, CLPP, MACF1, ZNF445, KLHL30, PIERCE2, LEMD2, CHTF8, ZNF275, CLTC,
PPIH, ACBD6, DNM3, SCIMP, IKBKE, OSER1, AMIGO2, CD70, ST13, PLEKHG2, ATAD2B, CLMB, DDX54, DBN1, IGFBP5, CLTCL1, GSTO1, CTTNBP2NL, CCPG1, RRM1, RCBTB2, YDJC, ABT1, ZNF598, MT2A,
CYP46A1, DHPS, SIKE1, CRNKL1, SAXO4, TOMM6, HECW2, GLIPR1L2, TLNRD1, KREMEN1, YWHAZ, EIF2AK4, PTK6, UNC50, BEST3, DLEU1, TRIM45, TARBP1, TPCN2, CHMP4B, UMAD1, TMEM63C, NUP160, TH, TMEM79,
EPHX1, ATRX, HYAL4, NUB1, EAF1, FAM162A, ZSCAN1, UVRAG, SKOR1, PPP1R15B, NUDCD1, RAP1GAP, CHURC1, TRPC1, PARM1, DRG1, EBPL, POP4, ASXL3, LSM14A, INSRR, TMX4, SOCS2, SNAP23, FAM76A,
ASAP1, IFT22, PIGO, MAF1, SLC25A39, DIP2B, TOGARAM1, B4GALT4, PLCB4, FBXO40, DGKQ, MPC2, NUP188, SLC25A1, BAIAP2, VCAN, LIG1, WDR44, NABP2, C1S, UQCRB, AGA, CTSH, TAOK3, TRAJ27,
FGFR1, IPO7, IGDCC4, BRIX1, ZSWIM7, ARPC5L, MARS2, PIK3R5, BEX3, ESPL1, CEP120, ASCL1, SNAI1, PID1, ANXA5, NAV2, DRC11L, SCRG1, PTH2R, BLTP3A, FADS1, IGLV3-21, FRRS1, SPACDR, PRR16,
MSANTD3, CTR9, LRRC43, CTNND2, MMP14, SURF1, FTL, FRMD5, COQ4, POLR1C, SRSF11, KHDRBS3, AARS1, KIAA1958, TMEM101, FKSG54, ASAH1, TCEAL1, ZNF148, IP6K1, CACNB2, C5, FKBP5, BBS12, ARMH3,
MISO1, USP42, MRPL34, CDK5RAP1, BCL6B, TRAPPC14, RNF187, PHF6, BICD2, NAV3, TNNT3, SLC27A6, WWC1, PYROXD1, ACTR2, ATG7, RASGRP4, COMMD8, DUS3L, ZNF232, SHISA7, SLC4A5, BTBD19, TNNT2, RUSF1,
NEDD1, CPB1, ALPK1, TUBD1, SLC25A19, RAPGEF4, SEC61A2, CAMTA1, CFAP74, P4HA2, RCBTB1, ZNF57, FBXO48, TNPO2, TNNC2, ZSCAN30, CLIC5, NR4A1, P4HB, RSPH1, ATL3, TMEM191B, WDSUB1, PGPEP1, TNIP1,
RGMA, TRAV12-1, SSR1, RNF157, ADARB2, SETD6, UBAC1, ACAD8, PIKFYVE, MTFR1L, GDAP2, EHHADH, RNF212, SHARPIN, TMOD1, GPI, STMP1, CACNA1E, CD47, CCL5, AFF4, ANXA2, NDUFAF7, PPIF, TGIF1,
RBM38, COQ10A, PML, C1orf116, EIPR1, RPS27A, CPQ, GALNTL6, EMP2, WDR1, PIK3R1, LYSMD2, LHFPL7, SMPD1, TMED8, STRIP1, PASK, JADE1, PSMD8, SH2B2, DLK1, RIC1, SLC2A5, AIRE, MIS18BP1,
GPBAR1, DYNLT1, ATG4A, SRRM4, PMS2, ERGIC2, NUP93, SEC23IP, TBC1D25, PITX1, UCK1, HLCS, YES1, TRIM17, YAE1, PRB1, DZANK1, KDM5A, C12orf76, ANAPC4, NANOS2, NEK10, LDLRAP1, POLR1H, TMBIM4,
NCDN, SLC30A10, HSD3B7, RASGRP3, BZW1, TLE1, EFNA3, DHRS7B, CCDC77, MYADM, MLLT6, LRWD1, CPNE8, PIEZO1, AP3B2, SLC35D1, PRMT8, CNTN4, FAM221B, BAG1, FBXO25, LRRC25, LSP1, SKA2, ATF6B,
PPP6C, ZSCAN23, MRPS2, KRTAP5-5, DTX3, SCUBE2, DCAF6, GAS2L3, NT5C1A, YBX1, MVB12B, FCRL5, HOOK3, FPGT, FYB1, ZNF48, HYLS1, ATP7A, SLA2, UBA7, SLC5A6, DFFA, EXOSC5, WAC, ITGA8,
PRSS56, CIAO1, SNRPF, DIPK2A, ANKRD13C, CD2BP2, PLIN4, SP110, TRAIP, CARMIL2, ZSCAN29, CSAD, TXNDC16, EIF3M, TMEM43, UBE3C, MCM10, MAP4, ZFAT, MYO5C, IL17B, OGA, PTPN9, ACADM, VDAC3,
PSMG1, CD24, SAT2, SLC7A11, GPD1L, COG5, MYO1E, TMEM129, RCOR1, NBPF19, EIF1AX, CFL1, SERPINA12, ZMYM6, EIF2B1, EXT1, ACACB, KIAA0586, PPFIBP1, TXN, ATG5, PCID2, ELP2, ZHX2, NIPSNAP2,
CNOT11, MOSPD1, ZSWIM9, SUGCT, FASTKD1, C17orf58, TRGV3, PTPN14, PTGR3, MAN1A1, STK32C, PPP1CC, MTM1, LMCD1, FAM13A, DCUN1D5, TSEN15, FAAH, FUOM, CTHRC1, ZDHHC5, WDR53, SQLE, PILRA, ZNF780B,
REV1, IFNB1, ADAR, CHD4, URB1, SGO2, ARL4C, COPB1, PLPP6, SLC44A1, IARS2, SAXO2, TARS3, IL17RD, RAB21, MAP3K4, ZNF768, ASPG, EMC9, POMT2, KLHL1, TRANK1, NAA35, TPP2, PEX26,
LCP2, CDC50B, TGFBR1, DDX50, PC, RIMS3, TNK2, SCN2B, GALNT1, SRL, SF3B2, DUT, ZNF574, UBN1, CPE, FAM219B, ZNF429, ZDHHC24, ADTRP, PRR4, OPRK1, HNRNPL, TBX4, OPRL1, TROAP,
ANO10, DCUN1D1, EYA1, RUNX2, TBL1XR1, LY6E, INTS1, EPPIN, C20orf204, PTP4A1, GRIN2D, SLC10A3, C22orf39, LRRC8A, RPS13, RBM18, ECE2, SPINDOC, CACNG1, ZNF285, TBL3, THEM4, LARP1, GDF5, RHBDL3,
HMGB3, ST7, ZNF385D, GSTA4, DCTN3, DDAH1, KDM3B, KAT7, TEF, RHOV, MAPK11, GOLGA7, NFRKB, LHPP, STAR, UBE2B, SRGAP3, TRIM34, NR3C1, LIN7B, LCN10, TSC2, C1QL4, DELE1, TCTN3,
BNIP1, CR1L, PRKAA1, SEC11C, WIPF3, LAPTM4A, ADD3, H2AC21, TEX10, PAOX, REEP3, ZC3H3, GALNT7, SCAND3, ZNF25, PITPNC1, APPBP2, KRABD1, KMT5C, BAX, BGLAP, PITPNB, BICDL2, FBXL15, ZNF799,
FOLR2, OTUD3, MAGEB4, JRK, ANXA7, DDX20, BAZ1A, UBXN8, CLEC4A, TMBIM1, PIPOX, S1PR4, BBS10, AAAS, CPLX2, GATD1, DAOA, ATP5PD, RAB27A, PPDPFL, MAP4K5, ASRGL1, ZNF337, TICAM1, GPR85,
PDHX, IMP3, ALG14, COA4, CSRNP2, SF3B5, UBE2V1, MUC13, SFRP4, WASF3, MLST8, STIMATE-MUSTN1, GPN1, CREBBP, GBA2, WDR59, PJA2, KDM1B, ITIH4, DUSP22, TRA2A, IGHV3-66, VRK3, RPS24, FOXI3,
SF3B4, C1QL2, B2M, MED20, BCAP29, SELE, CD55, KCNQ3, HECTD4, SH3YL1, SLC12A6, SLC8A2, PTP4A2, EIF5, ITM2A, GSKIP, CENPS, CAMK2D, RALGDS, ACE, CYP26A1, MAP3K9, MUC1, HOMER1, B3GALT6,
CHMP5, IL24, TMA7, SKIC2, LILRB1, UGP2, MCEE, MTG1, HOXB7, RLIM, ID4, TRBV11-1, LAG3, YEATS2, OTOA, SDF4, PTPRF, FGF4, TMED5, TRIM2, PLEKHJ1, HR, ALG10, DCAF12, MRPL13,
ULK2, PAG1, SCARB2, MINDY2, VPS25, DNA2, ALG13, RASSF7, SLC35F4, LRP6, TENM2, LINC02914, PIH1D1, WDR54, ANKRD26, APBA2, MAPK9, ACKR5, PATE1, MAP1LC3B, ABCG1, STN1, C8orf44, VIPAS39, LOC102723971,
LSMEM2, CLEC2A, NT5C3A, PGM1, CLCN7, CBFA2T2, AKR1B1, ACTN4, NUBP1, PEX39, PDIA2, FAM216B, MT1X, ZBTB34, KIN, CTSD, CYB561D1, RIN3, MYDGF, UBE2Q1, ZNHIT6, CDHR1, PIN4, ABHD11, ACAA1,
PUS10, TACC2, CPXM1, RBPJL, WRNIP1, PTPN22, HPS1, TMEM41B, TIMM23, KLHL25, ATPAF1, FLOT2, PALB2, KL, CYBB, RABL3, GAB3, LRRC17, SSPOP, PITPNA, GALE, NEB, NUDT18, TEX52, RELL2,
FAIM, KLHL8, COX6C, DROSHA, CELSR3, HSPBP1, LYSET, TMEM171, ZNF223, B9D2, KIF20B, UNC79, SMDT1, RTCB, DMXL2, IFI6, DHX34, NPHP3, PIH1D2, QDPR, CAPN8, IP6K2, MAEL, NASP, ORC6,
ANO5, IGSF21, CNBD2, TRAPPC3, SLC19A1, GATC, MEX3C, PIAS2, CLN8, FECH, NCOA5, BHLHA9, CYP2W1, PABPC4, PLEKHS1, FOS, SACK1G, OOEP, GFM1, CCL19, HNRNPA2B1, NXPH3, FAIM2, IDH1, PRR14,
VPS37A, ITGA7, TAF6L, CLCN6, C19orf44, TMEM9, HP1BP3, GASK1B, KMT2E, CFAP54, ARRDC2, CLTA, RELA, HYCC1, ASIC2, HES6, SH3GL2, RBMXL1, WDR5, CRAMP1, NDUFC1, ZFTRAF1, TMEM184B, WIPF1, TNPO3,
GSTA2, CSMD1, ARHGEF17, TMEM120B, SYP, HPSE, BAK1, SRSF1, ZNF18, DNAH17, TAAR1, SEC14L3, LDLRAD4, APP, MTTP, ASB1, CHMP1B, SERPINA5, SLC27A1, LYRM4, VEGFA, PYY, ATP5MJ, DPM2, RNGTT,
NSFL1C, BIVM, NMBR, TMPRSS11E, C1orf56, GHR, FGFR2, KCNA2, WASF2, CLDN12, MTR, NDUFAF8, BTRC, FGF16, USF3, OS9, ZNF79, CMAS, PHACTR4, DVL3, RBM14, CCDC186, ATP5MG, CHD9, MON2,
ZNF34, B3GNT9, TMEM185B, MS4A6A, SLC27A5, SCNN1B, AGPAT1, ZNF503, STRAP, FUT1, WDR20, DNAH2, ZBTB2, TMEM242, LGALS14, CNOT8, PLD2, SLC31A1, MYO18B, B4GALT1, CEP170B, PBK, UBE2G1, TMEM63B, ASPA,
ST3GAL1, TPST1, PPWD1, RAF1, MT1H, TNFSF11, SRGAP1, RAB2A, SLC25A40, SSPN, APOBEC3D, UBLCP1, PEX7, DHRS7, CDK5, USP37, EXOSC4, H2AZ2, RNF139, LIX1L, SCAPER, FNDC11, RPS5, SFMBT2, IRAK1,
GGCT, FBN2, COL4A4, ABR, RRN3, KIF4A, ZFP82, FAM91A1, GABRE, JPH2, C2CD4A, MBD2, FIGNL1, MRPS10, ZNF10, SYNE1, ATP5PF, SSR4, SMIM13, YY1AP1, PRDX6, KCNA1, TMEM237, ATG2B, SP140,
HPCA, TCOF1, VEZT, TASL, DNAJB12, SLC67A2, RAE1, RIOK2, PRRT1, RNF103, FBH1, PLEKHM2, ZIC2, UNC45B, HOXC9, MCAT, NXPH4, COX5A, WDR45, B3GALT5, HLA-DOA, ZCWPW2, BBS7, DERPC, CDK20,
MFSD1, BDH1, DNAJB4, PLP2, SBK2, RUFY1, SEC24B, GINS3, NFKBIA, CGNL1, POLR3K, CDK9, LYST, SLC38A6, ZNF318, PIP5K1B, FAM217B, LOXL4, ADGRF5, UBTD2, PHF13, GPSM1, H2AC6, RAMP2, COMMD2,
PSKH2, EXTL3, EXOC3L1, KIFC1, UACA, MAPRE3, NUAK1, RIC8B, WBP2, IL6ST, CENPA, ISG20L2, IRF2BP1, CYP4A11, ZNF557, CSE1L, SND1, BMPR2, PSPH, QTMAN, VAMP1, CUEDC1, CNOT9, XRCC2, EPN2,
TENT5D, TRADD, CD302, IL23R, CP, UBE2D1, AGPAT5, NT5M, OST4, DCPH1, ATAD3B, CFAP161, ALDH16A1, CDK2AP2, ERF, ZBTB49, DMKN, ESD, SYTL2, SLC25A46, NFX1, LAMTOR5, PTRH2, NAIF1, CNIH1,
TRNT1, CAD, ISM1, QTRT2, SLC26A7, B3GNT8, SYNGR1, PDE4C, KCNMB4, RPL4, RIMKLA, DHRS1, FLCN, CFAP61, C17orf107, CRIPT, GNRH2, SLC25A43, ALS2CL, WDR35, PELI2, E2F1, C9orf50, ILKAP, ADGRG1,
SH3BP5L, RAB13, SSBP1, DEFB4A, LRP1B, RTCA, REXO2, ARPC4, TIAM2, TAGAP, INPP1, SLC25A11, ELMOD1, ARV1, ZNF680, FAM171B, VGLL1, ZNF182, RBM39, LAMA2, COPB2, BTBD1, LDB2, TIGD3, ZFR,
CBLL1, TMCO6, GABBR2, DCUN1D3, RPS27, CIB2, NDUFS8, PTPN13, DENND6A, ZNF420, ZNF26, MMP20, CCDC87, ARHGEF25, RBPJ, ALOXE3, KRABD2, EEF1E1-BLOC1S5, SLC47A1, FKBP1A, ADGRD1, ANXA4, ZNF521, STX7, RWDD2B,
ERICH3, TTC28, GPR15, MSI2, DYNC1H1, TES, DNAJA4, TMEM59, LYSMD3, TRAF6, TUFT1, LTBR, PAGR1, DUSP1, GOLPH3, GPR162, ZNF202, TAS1R2, FBXO11, TNRC6C, UBC, PSORS1C1, CDKN2B, CLYBL, STAT5A,
SPRY2, ZNF547, TRIM25, ZNF671, PSD2, MUC5B, CWC22, CCRL2, SPIN1, MLEC, CLP1, CPED1, TNR, TENT4B, N4BP3, PLK2, ABI2, PHAF1, POP5, TTC9C, TOM1L1, SDF2L1, SCARF1, ETS2, CCR2,
MTF2, RBBP8, IFITM5, SPCS2, ZNF385B, BMS1, ADCY8, DDX23, SIPA1, ADAMTS4, BRK1, OR51E1, TNFSF13B, PIGZ, FADS2, OVCA2, GINS1, ACTL7A, KIF26A, LRRFIP1, MPHOSPH10, PLPPR2, KRTAP9-8, ZNF775, CHI3L1,
RWDD3, BFSP2, CYP27A1, ARPC2, STK24, TSTD1, AHCYL2, MAP3K2, OIP5, IL38, WNK3, PLET1, ZDHHC20, PDS5B, UXT, TNFSF13, PEX6, CFAP221, ZRANB1, MTRES1, TIMM29, RACK1, PRR36, FAM53A, FAM9B,
EMC3, CCNB1IP1, BOK, CAPN15, BAZ2A, MAP3K19, NAA25, MED23, REV3L, RBM12B, TMIE, SLC10A7, MORF4L2, ARMCX6, EGFL7, ROCK1, SLITRK1, SPANXN2, ZNF200, CEND1, SFT2D1, ATP11A, RHOF, TEX30, XXYLT1,
TAF8, ATP2C2, CD46, NPTN, ACSL3, PPP2R2A, GAPDH, KIF17, PURB, SLITRK3, JAG1, CCZ1B, PSMB8, TLR6, DEFB131B, RASAL3, TMEM44, MRPL17, ANKS1A, HTATSF1, TZMP1, PAAT, PTBP1, MRS2, ARGLU1,
CEP20, IDS, MRRF, CNGA1, GDPD1, TTC6, NOAZFP, MORF4L1, TPMT, HJV, ADAMTS6, PARG, FHOD3, DNAJB9, IFT74, ARF1, ZFHX2, TENM3, CACNA1D, ENSA, H2AX, NEURL4, MRFAP1L1, KDM2A, TSSK6,
EGR3, STEAP3, NFYA, HRAS, GLMN, DACH1, CHRNA3, VCPKMT, PRKX, H3C1, TNIK, SPTB, MIMS2, LCE5A, TSPAN7, ETFB, COL20A1, ERCC4, FRMPD3, TRIP13, KLRG1, EDRF1, DCTN6, PGM2L1, KIAA1217,
ELP5, VXN, SH2D4A, CDKN2A, FZD4, TMEM87B, ZNF701, PITRM1, ARHGEF11, PPAN, SLU7, HMGA1, GPR158, FIRRM, SMIM10L2B, ATP1B1, HAPLN3, CD34, USP30, UBE4A, RBM42, FKBP14, PSMG3, EPSTI1, FAM110A,
AUTS2, MZT2B, TRHDE, EVA1C, OTUD7B, NFIL3, ACP2, RPTOR, SNRNP200, XYLB, LRRC70, GRIK4, NIFK, EFCAB11, TMEM52B, RAPGEF5, CTDNEP1, CXCR2, CACNA1H, CBR3, TNFRSF13B, CFAP70, ZNF528, PRMT7, PDK2,
MDH2, CDH15, CRTC1, PPP4R1, PRKCH, DENND4C, MAP2K7, BCAR1, GNMT, TEX56P, ZNF384, TMED9, DHFR2, LEMD1, ACTR5, CPLANE1, ATP2C1, ORMDL3, NDUFA1, ARHGEF18, PPA2, SEPTIN9, SNX5, P2RX2, SLC25A23,
MORN1, DDX41, ESAM, USP3, AP4E1, CHST4, RBM48, SF3B1, SULT1C4, MATR3, SLC15A2, SLC2A6, RAD54B, ANGEL2, PDXDC1, KCTD11, TEDC2, CDKL4, C8B, BMAL1, GPR55, STEAP1, TIMM23B, ITPR3, MPHOSPH9,
MRM2, ATG2A, EIF3G, RIC3, PPM1E, EML2, LNX1, NOC3L, MGP, PLEKHB1, RHBDL2, ODAD2, KCTD15, KLHL13, ELAC1, ELMO3, PLA2G4C, ART3, MAP7D3, RNF4, KLK2, ZNF513, RAVER1, ADAM17, CSNK2B,
LRPAP1, PEX2, SEC24C, AEBP2, CUX1, MAP1S, ZFP90, SPEF1, HES7, CACUL1, S100PBP, ZNF614, DRC7, GCNT3, CAPZA3, TMA16, TFF3, DNAJC17, SANBR, CD3D, SCAMP1, CENPU, TMEM74, MKRN2, RNF31,
SGCA, PLCXD1, PDE2A, EBF1, IQCB1, TMEM219, SCP2, TNNI3K, TMEM54, SPRYD3, RASGEF1B, MFSD6, SIGMAR1, COL4A6, TRMT112, CANX, RUVBL1, SLC30A6, NEURL1B, P2RY2, AQP11, PPP1R16A, ZNF251, RSBN1L, CKLF,
ZNF653, GLYR1, KCNIP2, BPIFC, PRKN, CHEK1, EPHA10, BICDL1, STBD1, ABHD17C, DHRSX, ZNF346, PIAS4, RP1, CHN2, PRKCD, UBE2Q2, SPATA2L, RDH12, ZSWIM6, GPR37, GYPC, C17orf113, DOCK10, PUM3,
TIMMDC1, FBRS, DAND5, LOC100505841, EIF1, FOLR3, ESR1, NAA15, TUBA4A, CCDC120, EOLA2, CTNNBIP1, DDX6, ZNF546, MAT2A, ARMCX2, CAPN14, MANEA, VASN, TWSG1, ABRAXAS1, MFSD2B, GDAP1, BUB1, PDCD1LG2,
GULP1, GLS2, ZNF705A, TMEM14EP, FOXN2, APIP, CABLES2, ZKSCAN2, C4orf46, EFNB1, TAAR2, TRIT1, CTBP2, PRXL2B, CIDEB, MARK2, GTF3C3, RABL6, ADGRE3, NAMPT, DNAJC10, TRAPPC11, WASF1, WNT10A, PCMTD1,
THRA, FCHSD2, DPP4, SMIM10, CCNP, IPO11, SERPINA3, CYB5R4, LRRC7, GALR2, MXRA7, UGT1A7, WT1, MGMT, DNAAF1, CNDP2, TMEM182, OR10X1, ERN2, TIPRL, ATP6V1G3, ZNF544, YIPF2, DHTKD1, NHSL1,
EIF3D, MAPK8, SIRAL2, LPL, SCML2, ST8SIA4, COP1, MPI, OAS3, BPIFB3, CITED1, BTG2, SNAPC5, RSRC1, CCNYL1, PLEK, HES4, CCDC88C, SEMA3A, PGAM1, DZIP1L, LMAN2, RAD51B, HAL, MUS81,
COQ8B, FRAT2, ANKHD1, CHPF2, ZNF592, MTPN, MORC4, CNPY2, PKN3, KIAA0232, SPATS2L, CRB1, SFR1, FBXO9, IQCC, ERC1, RER1, PPIE, TRBV9, PLD3, TMPRSS7, PCTP, ATG101, TST, PAICS,
ANKRD12, MMP24OS, SNX27, EXOG, ADK, LNPK, SH3GLB2, CYP4Z1, HSPB6, MAP1LC3C, PARP14, DPP7, TMEM116, CAMK2N1, AGO2, TRAJ40, ASCC2, IFNK, TIMM17B, HNRNPC, RERG, INTS11, IFRD2, ARAP1, SLC26A8,
PLEKHG7, ABRACL, C2orf69, TTPAL, OR5M10, RABEP2, ST6GAL2, STX1B, JAZF1, GNPDA2, RELL1, ACOT8, RTN4RL2, ALAD, FRMPD4, SLC43A1, SMYD1, TMEM164, DHX40, KLC2, CD38, SCN8A, SGSM2, DCLRE1C, PICK1,
C5orf22, DAP3, DORIP1, ZNF687, PLEKHA8, FAM89A, CCNO, PTPRG, AGFG2, SLC8A3, PHACTR3, ZNRF1, CYB5B, CNIH2, MRPL22, SKAP1, HSPA14, ZNF92, SMIM1, SERAC1, GSDMC, IL16, MSL2, NSUN7, FAM114A2,
DKK2, EML4, PRRC2B, ERCC8, TBCB, TSPAN10, OSTM1, MARCO, RHOG, KLHL28, ARHGEF33, GAS1, WDR74, GLIPR1L1, RAD51D, TMT1A, SNX17, DIP2C-AS1, HERPUD2, ZNF709, ZNF865, SLC35H1, ZNF695, NTRK2, NAA40,
ANKRD50, DCDC2, TIMM44, RELT, MAPRE2, HOXC4, POM121, DNAJB14, PDCD2L, NFATC1, CRYBG1, DPF1, GRIPAP1, GMCL1, PAX6, TNFSF15, SAMD13, RNF217, CHST13, NFYC, PLCH2, GABRG3, DNM2, RPS6KL1, C16orf46,
CDIPT, DDIT4, CPA5, ZBTB20, HIF3A, STAT6, GRK5, ZFAND6, DBNDD2, ZNF732, ANKRD13C-DT, TM4SF5, DPP3, ATXN1, GNG3, FRS2, ZGPAT, VARS1, LSM11, GREB1L, POLR1D, OSGIN1, FOXRED1, IL13, OTULINL,
MVD, TMED10, CDC14A, MICU2, TRAPPC2L, MRPL33, KCNE3, SMIM18, PARL, CCT7, AFG3L2, YWHAH, F2R, PM20D1, ETV6, FOXP1, XAF1, ATP11C, ANAPC5, SMYD5, RBMX, PPFIA3, OR2F1, THAP8, PNPLA2,
SLC36A4, KIZ, MLXIPL, ZNF444, H2BC18, CPLX1, MX1, FH, PPP5D1P, MAGEB1, RPS12, CCDC18, AFF3, COASY, SMTN, CCHCR1, NPM2, CYB5D2, CCDC121, SRI, OLFM2, THRAP3, TESMIN, VEZF1, PUS3,
PABIR3, THAP7, CLEC3B, FAM149A, ENOX2, HHATL, ARHGAP26, ETV3L, NUP153, KIF1C, PCGF2, KIF13B, SYMPK, HDAC2, SIX3, FGF8, PGLS, SERINC5, RNPC3, DDHD1, THAP10, PUS1, LAMTOR1, MISP3, TIMM13,
SPOCK3, MSRB2, HNRNPH1, SMARCA4, WDR48, ST6GALNAC4, CCNH, SETDB1, DCTN1, CDCP2, FBXL9P, PCBP2, RHOQ, EPB41L2, BANK1, DHX58, RPS26, PDP2, RAB10, EDEM3, PFKFB3, VCL, TOR4A, LRRC37B, SIRT7,
SSTR2, KIF19, POLR2B, GSN, SULT1A1, KDM8, ARL6, SDHAF3, C13orf42, MBD6, EZH1, BCL7B, TMX2, SSX2IP, HOXC5, SEC24D, SNAP29, KIRREL1, SMTNL2, PPP1R12A, NYAP2, SIM1, CABP1, RUBCNL, SOX5,
POGLUT2, INTS10, CCDC163, FGF11, PTGDS, EEF1A1, ARPC1A, TNFRSF21, SFXN1, CTSS, SLC4A11, C17orf75, COX8A, PDGFC, ANKDD1A, CCT2, ING5, IGSF11, CEBPE, GPR27, TRMT11, PRXL2C, PIP5KL1, CORO7, MGAT4B,
EEF1AKMT4-ECE2, ICAM2, CCDC159, ALDH2, HSP90AA1, FBXL5, ZNF609, PRDM10, ITPA, AHI1, RGMB, MID1IP1, TSTD2, TBCA, CXCL3, EDA2R, ZNF77, ATP8B1, BHLHE41, APBB2, FANCM, NOX5, GLRA2, SPON2, TOB2,
RNF208, TDRD6, LIG3, ACP1, KLHL11, OGT, CERS1, TNFAIP1, DYNC2H1, COX6B1, VAPA, PXDC1, TMOD2, CHD1, MIER1, METTL8, RAD23B, CDK4, CNBP
